# LU AE04621

Organism: Homo sapiens
Source: DGIdb

Targets (5):
- DRD2 (dopamine receptor D2): TdgClinicalTrial
- DRD1 (dopamine receptor D1): TdgClinicalTrial
- DRD3 (dopamine receptor D3): TdgClinicalTrial
- DRD4 (dopamine receptor D4): TdgClinicalTrial
- DRD5 (dopamine receptor D5): TdgClinicalTrial
